DNA topoisomerase type II (double strand cut, ATP-hydrolyzing) complex
Macaca mulatta, Gene Ontology annotations

Complex that possesses DNA topoisomerase II (double strand cut, ATP-hydrolyzing) activity.

Identifier: GO:0009330
Parent terms: is a catalytic complex
Aspect: cellular component
Evidence codes: IEA electronic annotation

Genes annotated directly (1):
- TOP2A (DNA topoisomerase II alpha): part of, IEA
